Gene set: A-498
Species: Homo sapiens
Database: Harmonizome dataset Klijn et al., Nat. Biotechnol., 2015 Cell Line Gene Expression Profiles
Set type: cell line
Association: gene-cell line associations by differential expression of gene across cell lines
Measurement: gene expression by RNA-seq

High expression (631):
KIF3C, PLAA, ARHGAP1, SPECC1, AKR1B1, ATP9B, HSPB1, THSD1, DNM1, TRIM16L, IFT74, ADH5, GRAMD1A, SULT1A1, NCF2, MAP7D2, ITGAV, LMAN2L, CSF1, NCS1, PGRMC2, SRC, COL27A1, NINJ1, RNF216,
RIC8A, IKBKG, TRIM6, ZBTB41, USB1, ZYX, ZNF746, ZNF408, ASPH, ACTR3, TRIM6-TRIM34, UBA6, CFAP221, GLS, ATG16L1, MYADM, SNAI1, SLC38A7, CRISPLD2, PCED1B, ARFGAP1, YWHAQ, RBBP9, RHBDF2, TPK1,
ZP3, PLCE1, STARD3NL, PALLD, MOSPD1, NPR2, NUAK2, CREB3, ABCA1, ACOX3, LOC286190, SMPD4, GPN1, SPTLC1, LOC642852, BIN1, SRRM3, ZNF514, TRAM1, PDXK, LAT, NEIL3, LACTB2, GCLM, HMOX1,
TNFSF9, LINC00630, GNA12, SLC35F6, AMMECR1, UXS1, APOL1, METRN, LOC100289097, CARD10, CHST3, SLC16A4, NUDT6, FSTL3, CAPG, RAI14, AFAP1-AS1, KIAA0753, ZDHHC7, TRIM16, TBXAS1, ZNF579, TMEM208, SSC5D, CLVS1,
DPYSL3, SLC4A1AP, LRP12, ZNF789, XKR9, ARL4D, CDR2, HAPSTR1, RCN1, NEK1, POP1, TRIM78P, GLIPR2, CCDC74A, YWHAG, ENTPD7, DEMA1, KANSL3, FGF2, NRP2, VLDLR, CUL1, VSIG10L, PANX2, PDZK1,
ADCY9, NACC2, C1QL1, SETD4, UBA6-DT, DDX56, DMTN, TTC4, SELENOM, HM13, AKIP1, MROH7-TTC4, CYREN, TRIP6, NPTXR, TNRC6A, HPD, LOC389831, ERFE, SYNPO, AHCYL1, SLC4A2, CAMKK1, MSRB1, TALDO1,
MAPK11, KLF7, TP53BP2, NXPE3, KRABD3, RHOBTB1, LOC100129781, SPDL1, GCC1, PFN4, BET1L, TRIM5, TPST1, RUSC2, ABHD4, CWC25, LRRC37A3, ATP10D, ASPHD1, C1S, PRKAG2, ZNF767P, GLIS2, CROT, CHMP1A,
NEDD4, PDGFB, PEDS1, MIR671, FPGS, SPAG8, NEXN, MMP24, ELMOD3, LOC100507487, ZNF281, IL17RA, PLA2G4C, DIXDC1, IGFBP3, PDLIM1, FLYWCH1, MIR4775, PLIN2, MUC12, DNAAF4, TGOLN2, ZNF319, TLL2, ADHFE1,
LOC150776, AMPD2, CHPF2, SMURF1, WDR91, FHL2, HOXA3, PLK2, CMIP, ZC3HC1, SLC38A12, APOL2, LIMK1, CRYZ, DNAJB13, RNF224, HIPK2, MYH9, GAD1, ACHE, TPSG1, CCNYL1, SGCE, ASPM, CELSR1,
B4GALT1, SULT1A2, RAB10, ZNF618, CIMIP2B, TSLIG3A, C2CD2, TP53TG1, ST3GAL2, FLNC, KIRREL1, GBP1, JAKMIP3, ISOC2, AGPS, AKR1C3, PTPRJ, IL15, ZFAND2A, IWS1, MAPRE3, HKDC1, ETAA1, TIGD5, RBKS,
CNN2, PTPRN, TPM1, TUBA4A, ANKRD52, TM2D2, FABP6, RIT1, BMP1, RAB1A, CLTA, HPS3, MAP3K14-AS1, METTL21A, SLC34A3, HCN2, PGRMC1, CA12, EPHX1, ALDH1B1, DAPK1, LOC654841, ZNF608, DDX18, KIFC3,
RHEB, DTX2P1-UPK3BP1-PMS2P11, SKAP2, ALOX12, TRMT61B, CFAP184, LOC100131262, BFSP1, MAFG, ADAM17, IPO13, DNMT3B, EEIG1, TBC1D19, KLF11, TLCD4-RWDD3, GLIPR1, ACTA2, HS1BP3, POP4, COL5A1, TP53I3, NRBP2, TESK1, SOWAHD,
GPX8, TLCD4, CDIN1, GTF2IRD1, TLN1, LBH, TNFAIP2, FLJ45513, GPRC5B, UBE2H, ADGRG1, SUPT20H, TANC2, RRAGA, NDST1, SPHK1, PAX8, MEGF6, HOXA5, DSTYK, ADCY7, JCAD, FGF11, CACNA1H, DOK1,
DNAJB4, AP2B1, SPACA6, UGDH, ARHGAP17, ITGAE, IL32, DNAJC25, PDLIM7, SSC4D, SPOCD1, FAS, DOCK10, ACO1, MAP3K14, RARB, DZIP1L, TERF1, ARL9, KIRREL3, RSPRY1, RPGRIP1L, VPS53, NAMPT, PISD,
RASD2, JAK1, SLC16A13, SH3BP5L, CDIP1, PMS2P9, EEPD1, LOC100507507, SLC7A7, FAAHP1, CFLAR, TAGLN2, HJURP, EME1, SLX9, PLEKHA2, DTX2, TMEM44, NHERF1, GLIS3, TM4SF19, KDELR2, NBN, DCUN1D3, ADAMTS7,
TMEM106B, COL7A1, POLR1G, HAUS6, TYMP, LITATS1, C5orf15, CHCHD3, DGKD, LTBP4, C1QTNF6, IQCK, CTSL, KRCC1, SIK1, LOC646214, ACLY, KIAA0930, TAF6, BMAL1, MACROD2, TMEM250, UEVLD, RPL13P5, NRBP1,
PBX4, GRINA, TLE1, RAB5IF, STEAP3, HEMK2, PTGR1, TLE4, OSGIN2, SPSB2, PUM3, RRP1B, TRIM22, CREB3L2, TTYH3, SIPA1L2, RIPOR1, VCAN, PFN1, TGIF2-RAB5IF, PDE5A, IFRD1, GPR180, LOC401320, PKD2,
LOC100506922, GORAB, MCU, FSCN1, PVR, SWI5, CP, TBC1D13, CALD1, TMEM9, GSTM4, KATNAL1, ARHGAP31, PITPNA, ZC3HAV1, CDK18, PALS2, RNF135, PARP10, MMRN2, EGLN3, CEMP1, COL4A2, TMEM140, DAPK2,
RUNDC1, MBOAT7, MTAP, NEK6, DRAM1, DNAJB12, PRPF31, CRIM1, SUN2, LINC01547, DNAAF8, TDP2, F8, RRM2, GPC1, SPTBN1, SPOCK1, SLC35C1, MELK, CES2, SEC24D, DSTN, AP4M1, NAA60, HSF4,
MBNL2, TM4SF19-DYNLT2B, BCL7B, CLDND2, CFAP206, ZSWIM4, SLC7A11-AS1, CEACAM19, IFITM10, WDR4, SDCBP, JADE1, MGST1, SPTAN1, C9orf72, IL10RB, SPATS2L, IL20RB, TPM4, SLC67A1-AS, CHST11, CDK5, MYBL1, SNF8, UBQLN1,
CNNM4, TBC1D2, KIFAP3, LITAF, SEL1L3, CPPED1, DPH6-DT, ZNF117, RIPK2, CFAP45, PMEPA1, C8orf33, GORASP2, MSN, CKAP4, POLR2J2, GOPC, NRAV, ACCS, ANPEP, ADGRG2, PON2, SLC26A1, IRS2, RBPMS,
PAPSS2, TANGO6, SLC4A3, COPZ2, RAD51C, NRIP1, LOC100129034, PARP12, PRECSIT, ICAM1, TMEM214, CEP85L, TENT4B, ZNF587B, FLNA, MGRN1, CMTM3, MDGA1, LOC100507156, C8G, TRIM45, MIR22HG, NAV2, FOSL2, SHMT1,
SBSPON, NEXN-AS1, VPS13B, PML, PSMC2, LOXL2, TNS3, CLTCL1, PITPNM3, MRPL33, LRRC59, SLC25A43, TVP23B, RADX, SYTL3, GSTM1, RAB42, KCTD15, TGFB2, OSBPL7, WASHC5, ACBD3, TSPAN13, TLR6, RAP1B,
STAT4, SRXN1, TSPAN4, CCDC71L, GPR179, GPX3, STOM, TBL2, PGAM1, AMDHD2, UNC50, TLCD3A, RTL6, SLC7A11, FAM114A1, RBFOX3, RALA, RABL2A, ETFB, PPP2R1A, ASAP1, KCTD10, CDK3, EPS8L2, MARVELD1,
LYRM1, CFLAR-AS1, PROCR, MICALL2, MIR1915HG, FBLN1, LOC654342, UAP1L1, CTNS, MPP3, WWC2, FANK1, ARPC5, POLR2J3, HACD1, USP40, TSPAN10, MTSS2, PSPH, TGFBI, COMMD8, TCF7, FAM219A, ZFX, TMEM65,
TXNRD1, SGK2, CDK20, FLCN, ZNF213-AS1, CENPO

Low expression (930):
CRADD, AKR7L, ZNF44, ZNF688, MANEAL, ZNF613, CLPB, KLHL28, ANGEL1, EFL1, UBR2, ZNF700, EMSY, AKR7A3, RALGAPA1, ZNF714, SLX4IP, ZNF233, ZNF763, ZNF559, WRAP73, MMUT, FAM162A, LZIC, PTPRA,
PEX6, MED13L, FGFBP3, KATNBL1P6, ZNF69, GLRX5, BRD2, WNT10B, LOC728323, PEX11G, COX8A, HNRNPUL2, AKR7A2, EIF3IP1, ZNF177, LINC01560, WRNIP1, DNAJC16, ZNF451, ZNF2, PSTPIP1, IGHMBP2, ACAD8, ZNF614, RNF5,
SAYSD1, SEMA3G, B3GALT4, ZNF738, MED19, ARPIN, MTMR9LP, AIP, PPP6R3, ENSA, ZNF473, GID8, COA4, L2HGDH, SORT1, ZNF431, GMEB1, TAF8, ZMYND12, LYRM4, SPTSSA, ZNF468, BAG6, NNT, HNRNPUL2-BSCL2,
VRK1, H1-0, ZBTB25, CCDC88C, ZNF559-ZNF177, C6orf120, THEMIS2, VPS51, NDUFC2-KCTD14, ZNF550, FIBP, WDR33, BRK1, LINC00938, POLR1H, ARL2-SNX15, INTS5, ZNF761, FBXO33, SPRING1, GMPR, RCN3, PLAAT3, FAM167B, NDUFC2,
NUDT3, TOR3A, FKBP2, TMEM134, HAP1, SNORD103B, SLC5A10, ZC3H10, MORN3, BTG3, SLC25A33, MRPS21, C6orf136, UBOX5, KAT5, ZNF28, SLC25A19, HINFP, UVRAG, TMEM230, ZNF888, SGSM2, AFMID, SPCS2P4, THAP12,
LINC01128, GSTP1, ZNF439, SMC1B, PHF8, ZNF785, ATXN3, ZNF813, NUMA1, HINT3, ZNF440, ZNF600, CHKA, SAMD10, PEX7, TPM3P9, GRK2, ZNF85, IKZF5, MEN1, SYNE3, ZNF620, PTGR3, ZNF845, LY6G5C,
ZNF551, ZBTB11-AS1, UQCC3, ZNF416, BORCS5, FCGRT, SACK1G, GLUL, ZNF708, ZNF266, KCNJ13, PIGA, DNALI1, ZNHIT2, ELK1, RPS3, LOC100507656, KLHDC2, CAMK2A, XRRA1, CPT2, MTRES1, ZNF852, ADCY10P1, ABHD14A,
MARCHF9, ZNF197, CXADR, ZBTB3, H1-10, TIMM17B, DPF2, KBTBD3, LOC100049716, TNFRSF18, H2AC11, TECPR2, C6orf89, TBCC, TRAPPC2, ILRUN, POLR2I, INPP1, BLTP3A, MGC16275, TMEM179B, RANBP9, ZNF320, PANK4, TOX4,
MANSC1, ABCC10, BRMS1L, FBXO42, SH3BP1, VPS16, POLR2G, INTS4, SMAP1, PRKAB1, GUSBP4, PPM1A, TGFBR3L, HIGD1A, FOS, REEP2, ZKSCAN4, ARL2, AMIGO1, ZNF773, EEFSEC, ZNF799, UBIAD1, ABHD16A, ZNF808,
LYRM2, CIPC, GPANK1, PEX39, RBM20, KPNA5, PPP2R5E, ZNF41, FRS3, NACAD, DCAF11, C21orf91, TMEM254, ZNRD2-DT, ZNF211, FAM76A, DTNBP1, EIF1B, CHD8, C11orf71, FKBPL, ULK2, ZCCHC3, KLHL35, ZNF671,
POLR1C, HNRNPLL, ZNF430, SPATA7, FRAT1, C2CD2L, SLC4A11, SPCS2, FDXACB1, MAPK1IP1L, NEURL1, IPO5P1, C1orf50, SLC29A2, SIK3, RPS10-NUDT3, RIOK1, KRABD5, COA8, ADCY4, SMIM8, LINC00339, ZBTB48, PHF10, TIMM8B,
ZNF184, UBOX5-AS1, RAB30-DT, ASPNAT, RSF1, SAV1, PIGM, RPA2, CSRP1, SLIRP-OT1, RPL36AL, CD99P1, PPP1R13B, ZNF664, PRDM2, BCL2L2-PABPN1, SLC20A2, TAF6L, ZNF292, PPCDC, DLL4, GNL1, TRIM39-RPP21, TSR2, RBM4,
LOC344967, SMDT1, TRAK1, RNF123, MDN1, SNX32, RMND5B, ABCB7, RAF1, DNAAF2, MIR611, ZNF525, NOL9, CYB5R2, DBP, ATP6V1G2-DDX39B, ZNF490, MREG, EEF1E1-BLOC1S5, SEC63, ZNF443, CD9, MOSPD2, ZNF100, PIH1D1,
VHL, B3GAT2, PANK3, GYG1, DDX39B, FRAT2, ZNF227, SNRK, MPC1, C15orf61, ZFP91, CMTR1, PABPN1, LIN52, ZNF615, CEP76, ALG1L1P, RPP21, EIF4A2, UBE2J1, DANCR, ZNF844, RPRD1A, CTNNBIP1, FAU,
TRAPPC6B, CCDC66, PROZ, DHX30, PPP2R5C, PIP4P1, ZBTB9, ACVR2B, DEF6, UQCC2, ZNF709, SLC41A3, ZNF611, TIGD3, RAB1B, NDUFA6-DT, DHRS13, MPI, RGL2, ZNF619, BDH1, MDP1, CLP1, UBALD2, MYLIP,
SLC37A2, CELA2B, KCTD6, NDUFB1, RXRB, KATNA1, ZNF701, CSF1R, TMEM216, SLC25A4, NPAT, DENND4A, HIGD2A, KLHL3, RAD51AP1, GMDS, CCDC17, C6orf47, CAPN7, DLK2, NAALADL1, AGMAT, TTC9C, EID2, SPIN2B,
IQCH-AS1, EIF4EBP2, PSTK, UXT, SEH1L, TGIF2, RNASEH2C, IRAK1BP1, DMAC2L, SETD3, RNF168, SLC4A9, AK9, MKKS, PQBP1, SNED1, HSPBAP1, ARAF, RENBP, ZNF445, TMEM25, AREL1, AP4S1, ZNF527, C17orf58,
RAB17, CDC5L, SUGT1P3, ACOX2, ACVR2B-AS1, SMIM13, H3C10, ATG2B, PPP1CA, BRF1, MACO1, SENP2, ZNF48, EEF1E1, HMGN2, CAND2, TRPT1, ZNF284, BTBD9, UXT-AS1, NDST2, RNF7, PARD6A, SCAP, GANAB,
PADI2, NDUFV1, ZFYVE26, SLC25A45, MON1A, ZSCAN12P1, C18orf32, USP11, SNRNP35, WDR76, PSMF1, SNORD98, CLCN5, AMOTL1, RNF169, AGTPBP1, CRELD1, OXCT1, RPS25, NDUFA9, ANKS1A, SNHG5, PDCD7, SRSF8, SPIN2A,
NXF1, PUM1, PTRHD1, SF3B5, PPP2R5D, ZNF362, SNORD59B, RTN3, HMBOX1, ZSCAN16, SDHAF4, DDB1, KMT5B, H2BC5, COX7A2, TTC5, BICRAL, SIPA1L1, ZSCAN26, ATPAF2, NUDCD2, BTBD3, LOC646471, ELL, LOC100652894,
RAB2B, MTFR1L, TMEM258, TTLL5, DTX3, TRIM62, ALKBH1, RNF34, RAB3IP, NCBP2AS2, XPO5, MARK2, ZSCAN20, TUSC2, HIKESHI, TBCCD1, NRL, WARS2, FBXO9, ZNF571-AS1, NCAPD3, ANKRD53, DCAF1, TMED10, ACRBP,
ATPAF1, SNORA7A, IFT46, ZNF654, SNORD84, CD164, THTPA, DDRGK1, THYN1, ZCCHC17, PCED1A, BMI1, ESRRA, ZNF350, C2orf15, ZNF589, GPBP1L1, SENP6, MECR, SPEN-AS1, DAAM1, DPAGT1, MYO5C, TM7SF2, RBM10,
RPL11, NDUFS8, STK35, PPP1R2B, BMERB1, ZNF154, ULBP1, PAPOLA, LOC729088, PRRC2A, CLNS1A, FANCE, MRPL16, TMEM135, RPS29, FAM174B, SMIM19, UBE3D, FAM168A, ZNF252P-AS1, CNIH2, RAB6A, MYO7A, SOX7, LOC728752,
PPP2R5B, PGPEP1, CENPQ, RAB3A, ANKRD12, ARLN, ZNF565, KIAA1143, ERCC6, RINL, PIAS1, PHF3, ISYNA1, ZNF772, GNL3L, MRPS26, MAP6D1, H2BC11, LINC00987, NDUFS6, NDUFV2, ALMS1P1, IGFBP4, CNPY3, SCD5,
C21orf91-OT1, ZNF571, ATP5F1E, MIR922, ACER3, PITPNC1, ARIH2OS, IMPDH2, CLEC4A, OXSR1, ZNF407, H2BC21, SDHAF1, NBDY, BCL7A, VPS26B, FLVCR1-DT, SC5D, RNF8, RASD1, MIR4639, CHMP1B, TRMT6, PLIN5, H2AC13,
FAM86C1P, MTO1, CCDC28A, TUT1, ZNF655, SCRN1, AIFM3, CATSPERD, RPS18, PEX1, SSU72, TTN-AS1, COMMD3-BMI1, COQ6, PRKAR2A, ZFYVE1, CASP8AP2, CYBRD1, SLC24A5, OTUD5, SNRPN, RUBCN, VPS4A, RPL37A, MED20,
RGS16, RING1, RCOR2, SPRY1, SPRYD4, ATXN7, DPP3, ERG28, MYEF2, TRPV2, RBAKDN, MRPL11, ALG8, RPS10P7, PEBP1, PRDM10-DT, PBX2, MKRN2, CPSF7, SERPINE3, FOXO4, ANKRD13D, EXOC2, GPHN, FANCM,
CDK8, COQ5, TMX2, LRFN4, CDADC1, ZFHX2, EGR1, CHIC1, ZNF554, RPUSD3, ZNRD2, SF3B2, RPSA2, UBA5, HDHD2, ANKRD49, ARG2, TMEM223, OVOL3, PIGH, NR4A3, ANAPC7, EXOC5, ICMT, ZFAT,
LARGE2, ALDH6A1, ZNF76, PURA, FARSB, TNNC1, SNURF, TMEM242, RPP14, RHNO1, SPINT1, ZNF419, FAM89B, LINC01816, PIK3IP1, ZFP91-CNTF, MAP3K15, ZNF702P, GFOD1, NSMCE4A, ETFRF1, INTS9, NKAPD1, MRPL21, MAP3K13,
ZNF83, EAF1, OXNAD1, SLC25A6, TP53INP2, RCOR1, ARHGEF9, HDDC3, PIK3R3, EAPP, INAFM2, CUL9, HOMEZ, NARF, OTUB1, CSKMT, GALNT6, ASS1, SNRNP40, PHIP, SKI, EPM2A, USF2, NADK, PPTC7,
EED, ENTPD5, SENP5, RPL32, KBTBD8, KLC2, SNX15, RRAGB, TMEM69, RWDD2A, PRMT5, PDXP, TNFRSF14, CAMKMT, SNHG32, SZRD1, ABT1, RPRD2, FOXN3-AS1, ZDHHC14, LOC100507547, NAA30, PDSS2, PUDP, LOC100287042,
SNORA59A, STAP2, MIR3605, PCIF1, OLFML2A, PPP4R3A, LYRM7, H2BC15, PIGV, ZC3H13, ZNF564, IVD, FAM169A, H2AC6, RPL15, SCAPER, INO80C, WDR6, WDR74, DHX16, ERMARD, EIF2B5, TMEM260, CRY2, SDHAF2,
MEST, ZNF610, KIF4B, ARNT, STAT5A, NDUFB11, RNF214, SNORA51, ELOA-AS1, ROMO1, CDC40, HDAC1, MAP3K5, VCF2, LRRC37A4P, OCEL1, PLBD1, LOC400590, SDCBP2, ZNF420, TTN, HMGN4, FAM87B, RPGR, SYN1,
ZNF627, EPB41L4A-AS1, PDK1, RWDD1, DLAT, SDR39U1, RPS16, VIPAS39, MGAT2, KIAA1958, SYVN1, MCUR1, VN1R1, SLC15A2, HECA, ZNF329, WDR20, NR6A1, ZNF561, ANKRD37, H2AC20, LOC100507306, PYGO2, EIF2A, PDHB,
RPS28, GMPR2, PTCHD3P1, SART1, POLB, RASL11B, SNU13, IL17RB, METTL4, KLHDC3, RTRAF, UBAC2-AS1, EIF2B2, ZNF530, RBSN, FAM149B1, JPH4, NDUFA2, PPP2R3C, TRPM2, KCTD14, EML3, PRMT5-AS1, ACE, DALRD3,
PTPN2, ELOA, ACAD10, LIPE, RPL17-C18orf32, C10orf88, ADAP1, CHST6, RCN2, WHR1, ZBTB22, ACYP1, RAD9A, DYNC1LI1, WDR89, CENPV, DICER1, NORAD, DDHD1, RSBN1, ANKHD1-EIF4EBP3, CGRRF1, KIF13B, CPEB3, H2AC17,
HSDL2-AS1, NOP56, LGALS8-AS1, HUWE1, ZFAT-AS1, SDHD, H2BC17, CHURC1-FNTB, ARHGAP19, CABIN1, FAHD2B, DYRK4, ZNF669, DPH3, TMEM220, KHNYN, AFG3L2, ZRANB1, TULP4, ZNF880, SCARNA13, ANKHD1, WASF1, CALM1, TXNDC16,
ENTPD3, ZNF567, NMU, PSMG4, BAG5
